Organism: Mus musculus
Source: MouseCyc, ConsensusPathDB

Genes (4):
Phgdh Psat1 Psph Vps29

Pathway: serine biosynthesis
